Organism: Canis lupus familiaris
Source: Gene Ontology annotations
Aspect: cellular component
Evidence codes: IBA biological aspect of ancestor; IEA electronic annotation

Genes annotated directly (4):
- A0A8I3P6F9: part of, IEA
- EME1 (essential meiotic structure-specific endonuclease 1): part of, IEA
- MUS81 (MUS81 structure-specific endonuclease subunit): part of, IBA; IEA
- SLX4 (SLX4 structure-specific endonuclease subunit): colocalizes with, IEA

GO term: Holliday junction resolvase complex
An endodeoxyribonuclease complex that resolves the 4-way DNA intermediates of a Holliday junction into two separate duplex DNA molecules. Can be branch-migration associated.
Identifier: GO:0048476
Synonyms: resolvasome
Parent terms: is a endodeoxyribonuclease complex
